Organism: Drosophila melanogaster
Source: Alliance of Genome Resources curated wild-type expression

Genes expressed here (4):
- Kr (Kruppel): (spermatogenesis, in situ reporter) PMID:12324945
- mys (myospheroid): (adult stage, immunohistochemistry) PMID:19797664
- ptc (patched): (spermatogenesis, in situ reporter) PMID:12324945
- wg (wingless): (spermatogenesis, in situ reporter) PMID:12324945

Further genes annotated to more specific terms (15):
Hipk, chif, htl, lncRNA:CR45362, CG13917, apt, LamC, sbb, Mef2, tai, dsx, sns, kirre, fz2, Sox100B

Structure: testis sheath
This testis sheath consists of an outer epithelial layer of pigment cells and a thin, circumferential layer of muscle cells, separated from each other by a basal lamina. A second basal lamina separates the muscle layer from the testis lumen. It forms during the pupal stage both from cells of the testis and from cells of the genital disc (Kozopas et al., 1998).
Identifier: FBbt:00004955
Parent terms: is a gonadal sheath; is a male-specific anatomical entity; part of testis
Child terms with annotated genes: testis sheath muscle cell (9); terminal epithelium of testis (2); testis sheath epithelial cell (9)
